Organism: Rattus norvegicus
Source: Gene Ontology annotations
Aspect: cellular component
Evidence codes: IDA direct assay; IEA electronic annotation; ISO sequence orthology

Genes annotated directly (6):
- Ptprn (protein tyrosine phosphatase, receptor type, N): is active in, IDA PMID:8641276
- Kif1a (kinesin family member 1A): located in, IEA
- Syt4 (synaptotagmin 4): is active in, IEA; ISO | located in, IDA PMID:30021165; IEA
- Syt5 (synaptotagmin 5): is active in, IEA; ISO
- Slc18a2 (solute carrier family 18 member A2): is active in, IDA (part of brainstem) PMID:7568015
- Cadps (calcium dependent secretion activator): located in, IEA

Further genes annotated to more specific terms (1):
- Stxbp5 (syntaxin binding protein 5)

GO term: neuronal dense core vesicle membrane
The lipid bilayer surrounding a neuronal dense core vesicle.
Identifier: GO:0099012
Parent terms: is a dense core granule membrane; part of neuronal dense core vesicle
Child terms with annotated genes: extrinsic component of neuronal dense core vesicle membrane (2)
